EIF5
Homo sapiens, Harmonizome dataset Pathway Commons Protein-Protein Interactions

eukaryotic translation initiation factor 5. Eukaryotic translation initiation factor-5 (EIF5) interacts with the 40S initiation complex to promote hydrolysis of bound GTP with concomitant joining of the 60S ribosomal subunit to the 40S initiation complex. The resulting functional 80S ribosomal initiation complex is then active in peptidyl transfer and chain elongations (summary by Si et al., 1996 [PubMed 8663286]).[supplied by OMIM, May 2010] (NCBI Entrez Gene Database, 1983)

Link: http://www.ncbi.nlm.nih.gov/gene/1983
Set type: interacting protein
Association: protein-protein associations from low-throughput or high-throughput protein-protein interaction data
Measurement: association by data aggregation

Genes (464):
AARS1, ABCF1, ACACA, ACLY, ACOT13, ACTBL2, ACTN4, ACTR3, AFDN, AHNAK, AIMP2, AKR1C1, ALDH1B1, ALDH7A1, ALDOA, ALYREF, ANP32B, ANXA1, ANXA2, AP2A1, AP2A2, AP2B1, AP2M1, APOBEC3C, APP,
ARF6, ARHGEF1, ARL2, ARPC3, ARPC4, ATP5F1A, ATP5F1B, ATP5F1C, ATP6V1B2, BAG2, BAG6, BMP2K, BROX, BZW2, C1QBP, CACYBP, CAND1, CAP1, CAPNS1, CAPZA1, CAPZB, CBX3, CCT2, CCT4, CCT5,
CELF2, CFL1, CKAP5, CLIC2, CLIC5, CLNS1A, CLTB, CLTC, CNN2, CNOT1, COMT, COPB1, COPE, CORO1B, CORO1C, CPNE1, CPSF6, CPSF7, CSNK2A1, CSNK2B, DAB2, DDA1, DDX1, DDX18, DDX3X,
DDX47, DDX6, DFFA, DHX15, DHX30, DIAPH1, DIMT1, DLD, DNAJB1, ECPAS, EEF1B2, EEF2, EFTUD2, EIF1AX, EIF1AY, EIF2S1, EIF2S2, EIF2S3, EIF3A, EIF3B, EIF3C, EIF3D, EIF3E, EIF3F, EIF3G,
EIF3H, EIF3I, EIF3J, EIF3K, EIF4A1, EIF4A2, EIF4B, EIF4E, EIF4G1, EIF4G2, EIF4H, EIF5B, ELAVL1, ELF1, EMG1, ENO1, EPB41, EPN1, EPS15, ERLIN2, ESYT1, ESYT2, FARSB, FAU, FDFT1,
FEN1, FERMT2, FERMT3, FLNA, FLNB, FLOT1, FLOT2, FN1, FSCN1, FUS, G6PD, GALE, GAR1, GART, GDI2, GLA, GLRX3, GLUD1, GMPS, GNAI3, GSTK1, GSTO1, GTPBP4, H1-5, H2AC1,
H2AZ2, H2BC11, H2BC12L, HADHA, HDAC1, HMGA1, HMGB1, HMGB2, HNF4A, HNRNPDL, HNRNPF, HNRNPH2, HNRNPK, HSPA1B, HSPA5, HSPA9, HSPG2, IDI1, IGF2BP3, IGF2R, IKBKE, ILF3, ILK, IMPDH2, IPO4,
IPO5, IQGAP1, ISOC1, ITGA4, ITGA5, ITGAV, ITGB1, KANK2, KARS1, KIDINS220, KPNA2, KPNB1, KRT1, KRT10, KRT18, KRT2, KRT31, KRT5, LASP1, LCP1, LDHA, LDHB, LGALS1, LMNA, LRBA,
LRRC59, LSM12, MACF1, MAP4, MAPRE1, MAT2B, MCM2, MCM3, MCM6, MDH2, MDN1, MPP1, MRPL13, MRPS23, MRPS28, MRPS34, MRPS6, MRTO4, MSN, MYH10, MYH9, MYL12B, MYL4, MYL6, NAA15,
NACA, NAPA, NAPG, NARS1, NAT10, NCBP1, NCBP2, NDUFA2, NDUFA5, NDUFA9, NDUFS3, NDUFV2, NECAP2, NHP2, NOP58, NPM1, NRGN, NUCLEOLIN, NUP155, NUP205, NUP210, OLA1, PA2G4, PAFAH1B1, PAFAH1B2,
PAICS, PCNA, PCYT2, PDAP1, PDCD10, PDCD5, PDHB, PDIA6, PDLIM5, PELP1, PFAS, PFKL, PFKP, PGAM5, PGK1, PHB1, PHGDH, PI4KA, PICALM, PKM, POLR1C, POLR2C, PPID, PPP1CA, PPP2CA,
PPP2R1A, PRDX3, PRDX6, PRKCB, PRMT1, PRMT5, PRPF19, PRPF4, PRPS2, PSMA2, PSMA5, PSMA6, PSMB1, PSMB2, PSMB3, PSMB5, PSMC6, PSMD11, PSMD13, PSMG1, PSMG2, PTGES3, PUF60, PUM1, QARS,
QKI, RAB10, RAB11B, RAB35, RAB5C, RAB7A, RAC1, RAE1, RALY, RAP1B, RAP2B, RBBP4, RBM12, RCC1, RCC2, RNH1, RPA1, RPA2, RPL10A, RPL12, RPL13A, RPL14, RPL15, RPL21, RPL23A,
RPL24, RPL27A, RPL28, RPL29, RPL31, RPL35, RPL36, RPL4, RPL5, RPL6, RPL7, RPL8, RPLP2, RPN1, RPS10, RPS11, RPS12, RPS13, RPS14, RPS15, RPS15A, RPS16, RPS17, RPS18, RPS19,
RPS2, RPS20, RPS21, RPS23, RPS24, RPS25, RPS26, RPS27, RPS27A, RPS28, RPS29, RPS3, RPS3A, RPS4X, RPS4Y1, RPS5, RPS6, RPS7, RPS8, RPS9, RPSA, RSU1, RTCB, RTRAF, RUVBL2,
SAR1A, SCLY, SCRIB, SEC22B, SEC23B, SEC24C, SEC61B, SEPTIN2, SEPTIN9, SET, SF1, SF3A3, SF3B1, SIPA1, SLC25A1, SLC3A2, SMAP2, SMCHD1, SNAP23, SND1, SNRNP70, SNRPA, SNRPB, SNRPD1, SNRPD3,
SNRPE, SNU13, SPTBN1, SRI, SRP14, SRSF1, SRSF3, SRSF9, SSB, SSBP1, ST13, STIP1, STK24, STOM, STON2, STX4, STXBP3, SUB1, SUPT5H, SYNCRIP, TARS1, TBCB, TFAM, TFRC, TGM2,
TK1, TKT, TLN1, TPM3, TPR, TRAP1, TTC9C, TTLL12, TUBB, TUBB4B, TUBB6, U2AF1, UBC, UBE2L3, UBE2M, UBE2N, UBFD1, USP15, USP39, VAPA, VASP, VCL, VPS26A, VPS28, VPS35,
XPO1, XRCC5, XRCC6, YBX1, YES1, YTHDF2, YWHAB, YWHAE, YWHAG, YWHAH, YWHAQ, YWHAZ, ZW10, ZYX
